Organism: Saccharomyces cerevisiae S288C
Source: Gene Ontology annotations
Aspect: cellular component
Evidence codes: IDA direct assay; IEA electronic annotation

Genes annotated directly (3):
- RPN12: part of, IEA
- UBP6 (ubiquitin-specific protease UBP6): part of, IDA PMID:11029046
- RPN8: part of, IEA

Further genes annotated to more specific terms (19):
- RPN13
- RPN10
- RPT3
- RPN5
- RPN3
- SEM1
- RPN7
- RPT2
- RPT5
- RPT4
- RPN1
- RPT1
- RPN9
- UBR1 (E3 ubiquitin-protein ligase UBR1)
- NAS2 (Nas2p)
- RPN6
- RPT6
- RPN11
- RPN2

GO term: proteasome regulatory particle
A multisubunit complex, which caps one or both ends of the proteasome core complex. This complex recognizes and unfolds ubiquitinated proteins, and translocates them to the proteasome core complex.
Identifier: GO:0005838
Synonyms: PA700-dependent proteasome activator
Parent terms: is a protein-containing complex; part of proteasome accessory complex
Child terms with annotated genes: proteasome regulatory particle, base subcomplex (11); proteasome regulatory particle, lid subcomplex (10)
